# glycine import into mitochondrion

Organism: Schizosaccharomyces pombe
Source: Gene Ontology annotations
Aspect: biological process
Evidence codes: IBA biological aspect of ancestor; IEA electronic annotation; ISO sequence orthology

The process in which glycine is transported from the cytosol into the mitochondrial matrix.

Genes annotated directly (2):
- hem25 (glycine transporter Hem25): involved in, IEA; IBA
- ymc1 (transporter Ymc1): involved in, ISO

Identifier: GO:1904983
Synonyms: transmembrane glycine transport from cytosol to mitochondrion
Parent terms: is a amino acid transmembrane transport; is a glycine transport; is a import into the mitochondrion; is a carboxylic acid transmembrane transport
